Organism: Rattus norvegicus
Source: Gene Ontology annotations
Aspect: biological process
Evidence codes: IDA direct assay; ISS sequence or structural similarity

Genes annotated directly (2):
- Errfi1 (ERBB receptor feedback inhibitor 1): involved in, ISS
- Chp1 (calcineurin-like EF-hand protein 1): involved in, IDA PMID:12966074

GO term: negative regulation of protein autophosphorylation
Any process that stops, prevents or decreases the rate of the phosphorylation by a protein of one or more of its own residues.
Identifier: GO:0031953
Synonyms: down regulation of protein amino acid autophosphorylation; down-regulation of protein amino acid autophosphorylation; downregulation of protein amino acid autophosphorylation; negative regulation of protein amino acid autophosphorylation
Parent terms: is a negative regulation of protein phosphorylation; is a regulation of protein autophosphorylation
Regulates: negatively regulates protein autophosphorylation
